Organism: Homo sapiens
Source: miEAA, GO Annotations indirect mature

microRNAs (312):
hsa-miR-7848-3p, hsa-miR-4716-3p, hsa-miR-4318, hsa-miR-6875-5p, hsa-miR-449c-5p, hsa-miR-4261, hsa-miR-34b-5p, hsa-miR-6893-5p, hsa-miR-877-5p, hsa-miR-423-5p, hsa-miR-3611, hsa-miR-30d-5p, hsa-miR-7977, hsa-miR-4764-5p, hsa-miR-1305, hsa-miR-374a-3p, hsa-miR-21-5p, hsa-miR-759, hsa-miR-3926, hsa-miR-579-3p, hsa-let-7b-5p, hsa-miR-6735-3p, hsa-miR-2276-3p, hsa-miR-4639-5p, hsa-miR-4742-3p,
hsa-miR-4323, hsa-miR-26a-2-3p, hsa-miR-4729, hsa-miR-5688, hsa-miR-3620-3p, hsa-miR-3184-5p, hsa-miR-5047, hsa-miR-510-5p, hsa-miR-552-5p, hsa-miR-6794-5p, hsa-miR-186-5p, hsa-miR-4530, hsa-miR-5685, hsa-miR-6807-5p, hsa-miR-3922-3p, hsa-miR-519d-5p, hsa-miR-92b-3p, hsa-miR-484, hsa-miR-8070, hsa-miR-421, hsa-miR-5088-5p, hsa-miR-16-2-3p, hsa-miR-335-3p, hsa-miR-30b-5p, hsa-miR-519d-3p,
hsa-miR-4732-3p, hsa-miR-5189-3p, hsa-miR-4423-3p, hsa-miR-221-3p, hsa-miR-6499-3p, hsa-miR-211-5p, hsa-miR-3686, hsa-miR-3685, hsa-miR-32-5p, hsa-miR-942-3p, hsa-miR-578, hsa-miR-7106-3p, hsa-miR-548am-3p, hsa-miR-548j-3p, hsa-miR-615-3p, hsa-miR-383-5p, hsa-miR-6129, hsa-miR-4797-5p, hsa-miR-19a-3p, hsa-miR-1910-3p, hsa-miR-4779, hsa-miR-3681-3p, hsa-miR-93-3p, hsa-miR-3134, hsa-miR-296-5p,
hsa-miR-181b-5p, hsa-miR-204-5p, hsa-miR-4510, hsa-miR-1207-5p, hsa-miR-100-5p, hsa-miR-575, hsa-miR-4735-5p, hsa-miR-195-3p, hsa-miR-6716-5p, hsa-miR-6768-5p, hsa-miR-361-3p, hsa-miR-4689, hsa-miR-3157-5p, hsa-miR-181a-5p, hsa-miR-4690-3p, hsa-miR-4763-3p, hsa-miR-574-5p, hsa-miR-607, hsa-miR-6516-5p, hsa-miR-4752, hsa-miR-4424, hsa-miR-1231, hsa-miR-153-5p, hsa-miR-3201, hsa-miR-657,
hsa-miR-128-3p, hsa-miR-1255b-5p, hsa-miR-454-3p, hsa-miR-222-3p, hsa-miR-629-5p, hsa-miR-96-3p, hsa-miR-761, hsa-miR-4433b-5p, hsa-miR-4682, hsa-miR-371b-3p, hsa-miR-548ae-3p, hsa-miR-455-3p, hsa-miR-205-5p, hsa-miR-137-3p, hsa-miR-6745, hsa-miR-588, hsa-miR-6865-3p, hsa-miR-6729-3p, hsa-miR-3691-5p, hsa-miR-6888-5p, hsa-miR-4465, hsa-miR-7-5p, hsa-miR-181c-5p, hsa-miR-5696, hsa-miR-466,
hsa-miR-299-5p, hsa-miR-2681-3p, hsa-miR-590-3p, hsa-miR-548ah-3p, hsa-miR-302c-5p, hsa-miR-1303, hsa-miR-6793-5p, hsa-miR-183-5p, hsa-miR-3165, hsa-miR-5703, hsa-miR-1250-3p, hsa-miR-218-5p, hsa-miR-130a-3p, hsa-miR-1233-5p, hsa-miR-7-2-3p, hsa-miR-3117-5p, hsa-miR-144-3p, hsa-miR-1827, hsa-miR-4438, hsa-miR-214-3p, hsa-miR-451b, hsa-miR-4672, hsa-miR-1224-3p, hsa-miR-3919, hsa-miR-548x-3p,
hsa-miR-496, hsa-miR-215-5p, hsa-miR-3682-3p, hsa-miR-93-5p, hsa-miR-4696, hsa-miR-25-3p, hsa-miR-4502, hsa-miR-4434, hsa-miR-495-3p, hsa-miR-4784, hsa-miR-299-3p, hsa-miR-4536-5p, hsa-miR-6511a-5p, hsa-miR-3190-3p, hsa-miR-449b-3p, hsa-miR-3666, hsa-miR-155-5p, hsa-miR-3650, hsa-miR-1255a, hsa-miR-4721, hsa-miR-301b-3p, hsa-miR-6127, hsa-miR-3150b-3p, hsa-miR-6165, hsa-miR-874-5p,
hsa-miR-573, hsa-miR-193b-3p, hsa-miR-375-3p, hsa-miR-483-3p, hsa-miR-30a-5p, hsa-miR-6130, hsa-miR-5584-5p, hsa-miR-4266, hsa-miR-124-3p, hsa-miR-2682-5p, hsa-miR-664b-3p, hsa-miR-505-5p, hsa-miR-6730-3p, hsa-miR-3135b, hsa-miR-363-3p, hsa-miR-548aq-3p, hsa-miR-320e, hsa-miR-22-3p, hsa-let-7e-5p, hsa-miR-6832-3p, hsa-miR-6833-5p, hsa-miR-874-3p, hsa-miR-6074, hsa-miR-4719, hsa-miR-582-5p,
hsa-miR-548s, hsa-miR-320a-3p, hsa-miR-1914-3p, hsa-miR-6813-3p, hsa-miR-181d-5p, hsa-miR-142-3p, hsa-miR-649, hsa-miR-7847-3p, hsa-miR-3911, hsa-miR-593-5p, hsa-miR-125b-5p, hsa-miR-6858-5p, hsa-miR-6845-3p, hsa-miR-4701-5p, hsa-miR-4518, hsa-miR-4795-5p, hsa-miR-130b-3p, hsa-miR-7151-3p, hsa-miR-502-5p, hsa-miR-6133, hsa-miR-16-5p, hsa-miR-18a-5p, hsa-miR-4319, hsa-miR-1-3p, hsa-miR-4316,
hsa-miR-92a-1-5p, hsa-miR-19b-3p, hsa-miR-3978, hsa-miR-6827-5p, hsa-miR-4295, hsa-miR-4772-5p, hsa-miR-10b-3p, hsa-miR-6738-5p, hsa-miR-18b-5p, hsa-miR-3619-5p, hsa-miR-363-5p, hsa-miR-125a-5p, hsa-miR-7-1-3p, hsa-miR-4646-3p, hsa-miR-509-3-5p, hsa-miR-6834-5p, hsa-miR-34a-5p, hsa-miR-194-5p, hsa-miR-1301-3p, hsa-miR-3156-5p, hsa-miR-6839-3p, hsa-miR-3200-5p, hsa-miR-367-3p, hsa-miR-3120-3p, hsa-miR-301a-3p,
hsa-miR-101-3p, hsa-miR-6868-3p, hsa-miR-30c-5p, hsa-miR-296-3p, hsa-miR-216a-3p, hsa-miR-20b-5p, hsa-miR-940, hsa-miR-106b-3p, hsa-miR-3126-5p, hsa-miR-26a-5p, hsa-miR-6823-5p, hsa-miR-504-3p, hsa-miR-4791, hsa-miR-331-3p, hsa-miR-411-5p, hsa-miR-17-5p, hsa-miR-5194, hsa-miR-5690, hsa-miR-330-3p, hsa-miR-6734-5p, hsa-miR-122-5p, hsa-miR-20a-5p, hsa-miR-3941, hsa-miR-8066, hsa-miR-4495,
hsa-miR-3176, hsa-miR-423-3p, hsa-miR-6759-5p, hsa-miR-6844, hsa-miR-4516, hsa-miR-3665, hsa-miR-3616-5p, hsa-miR-6741-3p, hsa-miR-3190-5p, hsa-miR-7161-3p, hsa-miR-3616-3p, hsa-miR-127-3p, hsa-miR-210-3p, hsa-miR-26b-5p, hsa-miR-548aj-3p, hsa-miR-6715a-3p, hsa-miR-6778-5p, hsa-miR-26a-1-3p, hsa-miR-6808-5p, hsa-miR-378a-5p, hsa-miR-3907, hsa-miR-4708-3p, hsa-miR-1266-5p, hsa-miR-192-5p, hsa-miR-6748-5p,
hsa-miR-92a-3p, hsa-miR-30e-5p, hsa-miR-1322, hsa-miR-106a-3p, hsa-miR-3677-5p, hsa-miR-4660, hsa-miR-6835-5p, hsa-miR-4775, hsa-miR-31-5p, hsa-miR-1297, hsa-miR-106b-5p, hsa-miR-2392

microRNA set: mitotic chromosome condensation (GO:0007076)
